Relations of Homo sapiens PTPN6 in MSigDB transcription factor motif sets, through Pathway Commons

PTPN6 has its expression controlled by ELF2; ETS2; ETV4; ETV7; OR5I1; PAX2; PAX4; REPIN1; SMAD3 [PMID 28092676]; SP1; SPI1.